Immature_cell
Homo sapiens, Enrichr library Jensen TISSUES

Set type: genes or proteins expressed in a tissue or cell type
Resource: http://tissues.jensenlab.org/

Genes (16):
- KIT (KIT proto-oncogene, receptor tyrosine kinase)
- CSF2 (colony stimulating factor 2)
- MPC1 (mitochondrial pyruvate carrier 1)
- ANPEP (alanyl aminopeptidase, membrane)
- CD8A (CD8 subunit alpha)
- IL3 (interleukin 3)
- IFIT1B (interferon induced protein with tetratricopeptide repeats 1B)
- CD4 (CD4 molecule)
- NES (nestin)
- CD33 (CD33 molecule)
- DCX (doublecortin)
- CSF3 (colony stimulating factor 3)
- CD38 (CD38 molecule)
- CD34 (CD34 molecule)
- PTPRC (protein tyrosine phosphatase receptor type C)
- CD7 (CD7 molecule)
